Transcription factor: TAL2 (TAL bHLH transcription factor 2)
Species: Homo sapiens
Database: ChEA3 tissue library, skin
Content: genes co-expressed with the factor in samples of this tissue

Co-expressed genes (300):
RP11-374M1.11, EZHIP, NDUFA5P10, BSNDP3, RP11-395I6.1, OR2B7P, FAM166AP4, RP11-781M16.1, RP11-241F15.5, RP11-693I21.1, RP11-701B6.1, OR5AK1P, CTD-2258A20.3, RP11-341G5.2, CLCP1, GPR45, RP11-548K12.7, ANP32D, GHSR, CTD-2318O12.1, AC073850.6, RP5-1147A1.1, KRT8P50, PRAMEF12, DBIP2,
BPIFB9P, RP11-84A14.6, RP11-696L21.2, RANP9, OR6B2, RP1-188K17.2, UTS2R, RP4-680D5.4, MTND1P29, OR51H1, OR1AA1P, OR52M2P, KRT8P28, GNG13, CYP2G2P, RP11-60C6.6, INCENP, MTND1P34, CTXN2, DUX4L32, GML, SPATA31B1P, OR2AT4, FAM8A4P, DUX4L28,
VSX2, MESTP3, ZNF519P3, THA1P, TEKTIP1, AC005722.4, AE000660.4, RP1-47A17.1, SALL4P6, RP5-933K21.2, RP11-346C16.2, RP11-342M3.2, RP11-440D17.6, RP11-93M12.1, PTCRA, CPA1, SLC34A3, SPATA31F3, BP-2171C21.5, OR55B1P, DDTP1, RP11-90D4.4, TPST2P1, RGS8, CHTF18,
IMPA1P1, RP11-423F24.3, KLHL34, ALG1L5P, RP11-23J9.3, RP11-159H10.4, ZFAT, POLD1, CEP131, SPATA25, CRACD, CICP5, LARP1P1, PKN3, CST9LP1, MTND1P35, MTCO1P55, AC007322.7, OR4C10P, RP1-203C2.4, IQCE, SLC12A7, PSD, AC139103.1, GANAB,
LMNB2, C1QL4, RECQL4, CHCHD4P3, TIMELESS, FEN1, OR51C1, REXO1L12P, LLPAC-136A2.1, E2F1, SNX8, KHSRP, ENO2, BAG6, KLC2, CPSF7, EMX1, AC006539.3, TACC3, KIFC1, SRRT, CFAP61, CALM3, SPACA1, RPS6KA2,
WDR62, RP11-639E23.1, FAM171A2, MADCAM1, PRRC2A, U2AF2, SP7, SF3B2, MCM2, RP11-615I2.3, RP11-22B23.1, YRDCP2, C1QL1, PRPF19, DDX12P, TELO2, GPAT4, NDOR1, PRKCSH, RP11-28B23.1, CADM4, RP11-241F15.9, LMNB1, GJA3, POLE,
MAZ, SART1, TROAP, NRGN, FANCG, PCED1CP, OR6E1P, RPA1, TTYH3, TEX101, CYP4F9P, HNRNPUL1, RPSAP65, RAB1B, PTOV1, CDCA5, RP4-614C10.1, MBD3, LLGL1, DDX11, SMARCB1, SETD1A, KIF18B, CFL1, STIP1,
ILF3, NEUROG2, WDR6, FAM219A, MDC1, EWSR1, INPPL1, TMEM215, NSD2, CDH24, LIG1, SNRNP200, TONSL, SZRD1, SSRP1, FOXG1, AMH, MCM5, NEURL4, PITPNM1, NAA40, RP11-332P22.2, ZBTB12, SF1, BRINP3,
SLC4A2, MEN1, RP11-669M2.2, DCAF15, HNRNPAB, YBX1, NKX6-1, CNIH2, RHBDL3, ZSWIM9, ACIN1, MYH10, FBF1, TEX22, CA8, MAEA, RP11-551L14.8, PEPD, GGA2, DCAF7, SLC39A12, CIT, SMARCD1, ATXN2L, UBE2S,
SF3A1, ARHGAP33, ESPL1, SPINDOC, NMT1, STRN4, TIGD3, RABL6, MPP2, LRRC45, ANKRD63, CTC-281F24.5, TFPT, XRCC1, TRIM28, PTBP1, CERS1, CLK3P2, CCDC116, PPP6R1, OR2L13, SMARCA4, CTB-50L17.10, RPL17P1, NONO,
SIGLEC22P, GDF1, RP11-834C11.12, LSM14B, B4GAT1, GATAD2A, RP4-583P15.15, GIT1, C2orf72, HNRNPM, CCAR2, LIME1, OR6L1P, DAGLA, THOP1, DAG1, ARHGDIA, PPP5C, CIC, HCFC1, RP1-134O19.3, RAVER1, B4GALNT1, FOXP4, MCM4,
LL0XNC01-240C2.1, ANP32B, RP11-344L21.1, FZR1, KCNH4, ZNF705CP, OR1I1, PACSIN2, PSRC1, GDI1, NCAPH, ZNF705EP, AC010900.2, OR4F21, DHFR, TMEM201, RNF40, DIRAS1, BCL2L12, PSMD3, ADCY6, MYBL2, DVL2, PAQR4, TAF15
